# PD226740

Organism: Homo sapiens
Source: Probes & Drugs

Targets (4):
- ALDH1A1 (aldehyde dehydrogenase 1 family member A1): biochemical pActivity 4.4
- NPSR1 (neuropeptide S receptor 1): biochemical pActivity 4.8
- TGR: biochemical pActivity 4.6
- TSHR (thyroid stimulating hormone receptor): biochemical pActivity 4.6
